# positive regulation of response to cytokine stimulus

Organism: Gallus gallus
Source: Gene Ontology annotations
Aspect: biological process
Evidence codes: IEA electronic annotation

Any process that increases the rate, frequency, or extent of a response to cytokine stimulus.

Genes annotated directly (3):
- TAF9 (TATA-box binding protein associated factor 9): involved in, IEA
- IFIH1 (interferon induced with helicase C domain 1): involved in, IEA
- LRRC70 (leucine rich repeat containing 70): involved in, IEA

Further genes annotated to more specific terms (22):
- ADAM10 (ADAM metallopeptidase domain 10)
- ADAM17 (ADAM metallopeptidase domain 17)
- C1QTNF4 (C1q and TNF related 4)
- CD74 (CD74 molecule)
- CPNE1 (copine 1)
- CXCR4 (C-X-C motif chemokine receptor 4)
- FADD (Fas associated via death domain)
- GAS6 (growth arrest specific 6)
- GFI1 (growth factor independent 1 transcriptional repressor)
- IKBKE (inhibitor of nuclear factor kappa B kinase subunit epsilon)
- LAPTM5 (lysosomal protein transmembrane 5)
- NLRC5 (NLR family CARD domain containing 5)
- PARK2 (parkin RBR E3 ubiquitin protein ligase)
- PARP9 (poly(ADP-ribose) polymerase family member 9)
- RBM47 (RNA binding motif protein 47)
- RNF5 (ring finger protein 5)
- TLR4 (toll like receptor 4)
- TMEM173 (transmembrane protein 173)
- TRAF2 (TNF receptor associated factor 2)
- TRIM32 (tripartite motif containing 32)
- TXK (TXK tyrosine kinase)
- UBE2K (ubiquitin conjugating enzyme E2 K)

Identifier: GO:0060760
Parent terms: is a positive regulation of response to stimulus; is a regulation of response to cytokine stimulus
Regulates: positively regulates response to cytokine
Child terms with annotated genes: positive regulation of cytokine-mediated signaling pathway (21); positive regulation of response to type II interferon (3); positive regulation of response to macrophage colony-stimulating factor (1)
